# ML347

Organism: Homo sapiens
Source: Probes & Drugs

Targets (6):
- ACVR1 (activin A receptor type 1): inhibitor; biochemical pActivity 7.49
- ACVRL1 (activin A receptor like type 1): inhibitor; biochemical pActivity 7.34
- BMP4 (bone morphogenetic protein 4): biochemical pActivity 5.52; cellular pActivity 6.82
- BMPR1A (bone morphogenetic protein receptor type 1A): inhibitor; biochemical pActivity 4.97
- BMPR1B (bone morphogenetic protein receptor type 1B): biochemical pActivity 5.01
- KDR (kinase insert domain receptor): biochemical pActivity 4.71
